GO term: positive regulation of mitotic cell cycle phase transition
Species: Saccharomyces cerevisiae S288C
Database: Gene Ontology annotations
Description: Any process that activates or increases the frequency, rate or extent of mitotic cell cycle phase transition.
Identifier: GO:1901992
Synonyms: up regulation of mitotic cell cycle phase transition; up-regulation of mitotic cell cycle phase transition; upregulation of mitotic cell cycle phase transition
Parent terms: is a positive regulation of mitotic cell cycle; is a positive regulation of cell cycle phase transition; is a regulation of mitotic cell cycle phase transition
Regulates: positively regulates mitotic cell cycle phase transition
Child terms with annotated genes: positive regulation of G2/M transition of mitotic cell cycle (4); positive regulation of exit from mitosis (7); positive regulation of mitotic metaphase/anaphase transition (8); positive regulation of G1/S transition of mitotic cell cycle (17)
Aspect: biological process
Evidence codes: IEA electronic annotation; IGI genetic interaction; IMP mutant phenotype

Genes annotated directly (3):
- RIM15 (protein kinase RIM15): involved in, IMP (part of cellular response to heat) PMID:23861665; IEA
- IGO2 (phosphatase regulator): involved in, IGI with IGO1 (part of cellular response to heat) PMID:23861665
- IGO1 (phosphatase regulator): involved in, IGI with IGO2 (part of cellular response to heat) PMID:23861665

Further genes annotated to more specific terms (36):
APC11, APC5, CCR4, CDC16, CDC20, CDC23, CDC25, CDC55, CDH1, CLB1, CLB2, CLB5, CLB6, CLN1, CLN2, CLN3, CYS4, DCR2, ESP1, FIN1, GID8, GLC7, LTE1, MIH1, MND2,
MSA1, NUD1, SDA1, SLK19, SPO12, TEM1, WHI3, WHI5, XRN1, ZDS1, ZDS2
